# lysosome localization

Organism: Homo sapiens
Source: Harmonizome dataset GO Biological Process Annotations 2023
Set type: biological process
Association: gene-biological process associations from curated gene annotations
Measurement: association by literature curation

Any process in which a lysosome is transported to, and/or maintained in, a specific location. (Gene Ontology, GO_0032418)

Genes (43):
ARL8B, BLOC1S1, BLOC1S2, BORCS5, BORCS6, BORCS7, BORCS8, CHGA, DEF8, FCER1A, FLCN, GPR15LG, GRP, HDAC6, HPS6, KIF5B, KIT, KLC2, KXD1, LAMTOR1, MAP6, MILR1, MRGPRX2, MYH9, NDEL1,
NR4A3, PIK3CD, PIK3CG, PIP4P1, PLEKHM1, PLEKHM2, RAB34, RAB3A, RNF167, S100A13, SNAPIN, SPAG9, SYTL4, TFEB, TMEM106B, TSLIG3A, VPS33A, VPS33B

Link: http://amigo.geneontology.org/amigo/term/GO_0032418
